# ankyrin binding

Organism: Homo sapiens
Source: Harmonizome dataset GO Molecular Function Annotations 2023
Set type: molecular function
Association: gene-molecular function associations from curated gene annotations
Measurement: association by literature curation

Interacting selectively and non-covalently with ankyrin, a 200 kDa cytoskeletal protein that attaches other cytoskeletal proteins to integral membrane proteins. (Gene Ontology, GO_0030506)

Genes (19):
CACNA1D, CDH1, FLNC, KCNJ11, KCNQ2, KCTD6, NRCAM, OBSCN, PLEC, PTPRC, RHAG, RHBG, RHCG, SCN5A, SLC4A1, SLC8A1, SPTB, SPTBN1, SPTBN4

Link: http://amigo.geneontology.org/amigo/term/GO:0030506
